GO term: transmembrane transporter activity
Species: Xenopus laevis
Database: Gene Ontology annotations
Description: Enables the transfer of a substance, usually a specific substance or a group of related substances, from one side of a membrane to the other.
Identifier: GO:0022857
Parent terms: is a transporter activity
Child terms with annotated genes: amine transmembrane transporter activity (2); water transmembrane transporter activity (4); monoatomic ion transmembrane transporter activity (567); molybdate ion transmembrane transporter activity (1); bicarbonate transmembrane transporter activity (7); carbohydrate transmembrane transporter activity (15); polyol transmembrane transporter activity (1); amino acid transmembrane transporter activity (42); polyamine transmembrane transporter activity (2); choline transmembrane transporter activity (5); heme transmembrane transporter activity (5); efflux transmembrane transporter activity (5); organophosphate ester transmembrane transporter activity (29); quaternary ammonium group transmembrane transporter activity (4); alcohol transmembrane transporter activity (7); nucleobase-containing compound transmembrane transporter activity (34); toxin transmembrane transporter activity (1); passive transmembrane transporter activity (343); active transmembrane transporter activity (260); macromolecule transmembrane transporter activity (8); oligopeptide transmembrane transporter activity (5); xenobiotic transmembrane transporter activity (15); carboxylic acid transmembrane transporter activity (56); modified amino acid transmembrane transporter activity (4); vitamin transmembrane transporter activity (14); lipid transmembrane transporter activity (7); azole transmembrane transporter activity (4); carbohydrate derivative transmembrane transporter activity (31); sulfur compound transmembrane transporter activity (23); peptide transmembrane transporter activity (3)
Aspect: molecular function
Further genes annotated only to more specific terms: 704
Evidence codes: IEA electronic annotation; ISS sequence or structural similarity

Genes annotated directly (1):
- ankh.S (ANKH inorganic pyrophosphate transport regulator S homeolog): enables, ISS

Genes annotated directly: enables, IEA (210):
abcc1.L, abcc13.L, abcc2.L, abcc3.L, abcc6.L, cnnm1.L, cnnm2.L, cnnm2.S, cnnm4.L, flvcr1.L, flvcr1.S, flvcr2.L, gja1.L, gja1.S, mfsd1.L, mfsd14b.L, mfsd14b.S, mfsd14bl.L, mfsd14bl.S, mfsd8.L, slc12a1.L, slc12a2.L, slc12a2.S, slc12a3l.S, slc12a4.L,
slc12a4.S, slc12a5.L, slc12a5.S, slc12a6.S, slc12a9.L, slc13a2.L, slc13a2.S, slc13a3.L, slc13a4l.L, slc13a4l.S, slc13a5.L, slc13a5.S, slc15a2.L, slc15a2.S, slc15a4.L, slc15a4.S, slc16a1.L, slc16a1.S, slc16a10.L, slc16a10.S, slc16a12.S, slc16a14.L, slc16a14.S, slc16a2.L, slc16a2.S,
slc16a3.L, slc16a3.S, slc16a6.L, slc16a6.S, slc16a7.L, slc16a7.S, slc16a9.L, slc16a9.S, slc17a5.L, slc17a5.S, slc17a6.S, slc17a7.L, slc17a7.S, slc17a8.L, slc17a8.S, slc17a9.L, slc17a9.S, slc18a1.S, slc18a2.L, slc18a3.L, slc18a3.S, slc22a15.2.S, slc22a15.L, slc22a16.L, slc22a2.L,
slc22a20.L, slc22a23.L, slc22a23.S, slc22a31.L, slc22a4.L, slc22a4.S, slc22a5.L, slc22a6.S, slc22a7.L, slc22a8.S, slc23a2.L, slc23a2.S, slc23a3.S, slc29a3.L, slc29a3.S, slc2a1.L, slc2a10.S, slc2a11.L, slc2a12.L, slc2a13.L, slc2a13.S, slc2a2.L, slc2a2.S, slc2a3.L, slc2a4.L,
slc2a6.L, slc2a7.L, slc2a9.L, slc2a9l.L, slc2a9l.S, slc35f1.L, slc35f2.L, slc35f4.L, slc35f4.S, slc35f6.L, slc35f6.S, slc37a1.L, slc37a1.S, slc37a2.L, slc37a2.S, slc37a3.L, slc37a4.L, slc41a1.S, slc41a2.L, slc41a2.S, slc41a3.L, slc41a3.S, slc43a1.L, slc43a2.L, slc43a2.S,
slc44a1.L, slc44a1.S, slc44a2.L, slc44a2.S, slc44a3.L, slc44a4.L, slc44a5.S, slc45a1.L, slc45a2.L, slc45a3.L, slc45a4.L, slc45a4.S, slc46a1.L, slc46a2.L, slc46a3.L, slc49a3.S, slc49a4.L, slc49a4.S, slc5a1.2.L, slc5a11.L, slc5a12.L, slc5a12.S, slc5a2.L, slc5a3.L, slc5a3.S,
slc5a5.L, slc5a6.L, slc5a7.L, slc5a8.L, slc5a9.L, slc60a1.L, slc60a1.S, slc60a2.L, slc60a2.S, slc67a1.L, slc67a2.L, slc71a1.L, slc71a1.S, slc75a1.L, slc75a1.S, slc7a1.L, slc7a1.S, slc7a10.L, slc7a11.L, slc7a11.S, slc7a13.S, slc7a14.L, slc7a14.S, slc7a2.2.L, slc7a2.L,
slc7a2.S, slc7a3.L, slc7a4.L, slc7a4.S, slc7a5.L, slc7a5.S, slc7a6.L, slc7a7.L, slc7a7.S, slc7a8.L, slc7a8.S, slc7a9.L, slc7a9.S, slco1a2.L, slco1b3.S, slco2a1.L, slco2a1.S, slco2b1.S, slco4a1.L, slco4c1.L, slco5a1.L, slco5a1.S, spns1.L, spns1.S, spns2.S,
sv2a.L, sv2a.S, sv2b.L, sv2b.S, sv2c.L, sv2c.S, svop.L, timm23.L, XB5829846.L, XB5954440.L
